Organism: Homo sapiens
Source: Enrichr library GO Biological Process 2026
Set type: genes annotated to a Gene Ontology biological process
Resource: http://www.geneontology.org/

Genes (9):
- SLC18A1 (solute carrier family 18 member A1)
- SLC18A2 (solute carrier family 18 member A2)
- SLC18A3 (solute carrier family 18 member A3)
- SLC18B1 (solute carrier family 18 member B1)
- SLC22A1 (solute carrier family 22 member 1)
- SLC22A2 (solute carrier family 22 member 2)
- SLC22A3 (solute carrier family 22 member 3)
- SLC29A4 (solute carrier family 29 member 4)
- SLC6A4 (solute carrier family 6 member 4)

Set: Serotonin Uptake (GO:0051610)
